Disease: congenital nongoitrous hypothyroidism 1
Species: Homo sapiens
Database: Alliance of Genome Resources disease annotations
Description: A congenital hypothyroidism that has material basis in mutation in the TSHR gene on chromosome 14q31.
Identifier: DOID:0070126
Synonyms: CHNG1; HYPOTHYROIDISM DUE TO TSH RECEPTOR MUTATIONS; Hypothyroidism, Nonautoimmune
Parent terms: is a autosomal recessive disease; is a Congenital Nongoitrous Hypothyroidism
Evidence codes: IAGP association of genotype and phenotype

Associated genes (1):
- TSHR (thyroid stimulating hormone receptor): implicated, IAGP
